Relations of Homo sapiens MBP in MSigDB transcription factor motif sets, through Pathway Commons

MBP has its expression controlled by LEF1; NR3C1; PGR; POU2F1; REPIN1; SOX9; TFAP4.